Disease: Norrie disease
Species: Xenopus laevis
Database: Alliance of Genome Resources disease annotations
Description: A syndrome characterized by degenerative and proliferative changes of the neuroretina resulting in congenital blindness along with progressive mental disorders in about 50% of patients and sensorineural deafness in about 33% of patients, and that has material basis in mutation in the NDP gene on chromosome Xp11.
Identifier: DOID:0060844
Synonyms: Anderson-Warburg syndrome; atrophia bulborum hereditaria; Congenital Progressive Oculo-Acoustico-Cerebral Degeneration; Episkopi blindness; Fetal Iritis Syndrome; ND
Parent terms: is a West syndrome; is a X-linked recessive disease; is a blindness; is a nervous system disease
Evidence codes: IEA electronic annotation

Associated genes (2):
- ndp.L (norrin cystine knot growth factor NDP L homeolog): implicated via orthology, IEA based on NDP (Hsa)
- ndp.S (norrin cystine knot growth factor NDP S homeolog): implicated via orthology, IEA based on NDP (Hsa)
